Kidney-L3-Macula Densa
Homo sapiens, Enrichr library Azimuth 2023

Set type: marker genes of a cell type
Resource: https://azimuth.hubmapconsortium.org/

Genes (9):
BBOX1, CALCR, DEPTOR, ERBB4, ITGB6, PAPPA2, PKP4, PPFIA2, TMPRSS4
